GO0016614 oxidoreductase activity acting on ch oh group of donors
Mus musculus, miEAA, miRWalk GO mature

microRNAs (9):
mmu-miR-425-5p, mmu-miR-103-3p, mmu-miR-758-3p, mmu-miR-149-5p, mmu-miR-340-5p, mmu-miR-9-5p, mmu-miR-181a-5p, mmu-miR-362-5p, mmu-miR-17-5p
